Organism: Homo sapiens
Source: Alliance of Genome Resources disease annotations
Evidence codes: IAGP association of genotype and phenotype

Associated genes (1):
- SLC4A11 (solute carrier family 4 member 11): implicated, IAGP

Disease: corneal dystrophy-perceptive deafness syndrome
A syndrome characterized by congenital corneal endothelial dystrophy and progressive, postlingual sensorineural hearing loss that has material basis in homozygous or compound heterozygous mutation in the SLC4A11 gene on chromosome 20p13.
Identifier: DOID:0111620
Synonyms: CDPD; CDPD1; congenital corneal dystrophy, progressive sensorineural deafness; Corneal Dystrophy and Perceptive Deafness; corneal dystrophy and sensorineural deafness; corneal dystrophy with progressive deafness
Parent terms: is a autosomal recessive disease; is a sensorineural hearing loss; is a syndrome; is a corneal dystrophy
